# negative regulation of neutrophil apoptotic process

Organism: Rattus norvegicus
Source: Gene Ontology annotations
Aspect: biological process
Evidence codes: IMP mutant phenotype

Any process that stops, prevents, or reduces the frequency, rate, or extent of neutrophil apoptotic process.

Genes annotated directly (3):
- Cxcr2 (C-X-C motif chemokine receptor 2): involved in, IMP PMID:22312020
- Il18 (interleukin 18): involved in, IMP PMID:20844839
- Fcgr2b (Fc gamma receptor 2B): involved in, IMP PMID:19106808

Identifier: GO:0033030
Synonyms: down regulation of neutrophil apoptosis; down-regulation of neutrophil apoptosis; downregulation of neutrophil apoptosis
Parent terms: is a regulation of neutrophil apoptotic process; is a negative regulation of myeloid cell apoptotic process; is a negative regulation of leukocyte apoptotic process
Regulates: negatively regulates neutrophil apoptotic process
